Organism: Homo sapiens
Source: MSigDB 2026.2.Hs, WikiPathways

Members (6):
FADS2, ALOX15, PTGS2, ALOX5, FADS1, ALOX12

Gene list: WP_METABOLISM_OF_ALPHA_LINOLENIC_ACID
Metabolism of alpha linolenic acid
Exact source: WP4586
